Organism: Homo sapiens
Source: Harmonizome dataset DISEASES Text-mining Gene-Disease Association Evidence Scores
Set type: disease
Association: gene-disease associations from automated text-mining of biomedical literature
Measurement: association by text-mining

Genes (55):
MB, ABRA, PIK3C2A, F8, CAMP, GOT1, MED19, PPP6R2, GOT2, AAAS, PIN4, F3, F7, ALB, RDH11, SLC30A2, GZMH, PLAT, WDR5, NCS1, F2, NME1, TNKS, MPO, ABCB6,
SHC2, BLOC1S6, BMP2K, ITGA2, NDUFB9, KLHL27, PTGDS, PRB3, PTPRN2, IL6, SOCS3, PCLAF, NOTCH1, POLI, TNF, IGFBP5, APP, IL1B, CST7, TLR4, THRB, LAX1, OR10T2, LRSAM1, G6PD,
PTGIR, SOD2, PXN, DYSF, F10

Set: compartment syndrome
